MEPERIDINE
Homo sapiens, Probes & Drugs

Targets (19):
- GRIN2D (glutamate ionotropic receptor NMDA type subunit 2D): antagonist
- OPRD1 (opioid receptor delta 1): biochemical pActivity 5.35
- KCNH2 (potassium voltage-gated channel subfamily H member 2): biochemical pActivity 4.54; cellular pActivity 4.12
- SLC22A1 (solute carrier family 22 member 1): cellular pActivity 4.65
- SLC6A4 (solute carrier family 6 member 4): binding agent; biochemical pActivity 5.72
- GRIN2A (glutamate ionotropic receptor NMDA type subunit 2A): antagonist
- OPRM1 (opioid receptor mu 1): biochemical pActivity 5.35
- GRIN2B (glutamate ionotropic receptor NMDA type subunit 2B): antagonist
- CHRM4 (cholinergic receptor muscarinic 4): binding agent
- GRIN1 (glutamate ionotropic receptor NMDA type subunit 1): antagonist
- SLC6A2 (solute carrier family 6 member 2): inhibitor
- SLC6A3 (solute carrier family 6 member 3): inhibitor; biochemical pActivity 4.75
- OPRK1 (opioid receptor kappa 1): biochemical pActivity 5.35
- CHRM3 (cholinergic receptor muscarinic 3): binding agent
- GRIN2C (glutamate ionotropic receptor NMDA type subunit 2C): antagonist
- CHRM2 (cholinergic receptor muscarinic 2): binding agent
- CHRM1 (cholinergic receptor muscarinic 1): binding agent
- CHRM5 (cholinergic receptor muscarinic 5): binding agent
- ADRA1A (adrenoceptor alpha 1A): biochemical pActivity 5.59; cellular pActivity 5.11
